Organism: Homo sapiens
Source: Harmonizome dataset Pathway Commons Protein-Protein Interactions
Set type: interacting protein
Association: protein-protein associations from low-throughput or high-throughput protein-protein interaction data
Measurement: association by data aggregation

Genes (68):
- ALDH3A2 (aldehyde dehydrogenase 3 family member A2)
- ARL1 (ARF like GTPase 1)
- ARMC10 (armadillo repeat containing 10)
- ATP12A (ATPase H+/K+ transporting non-gastric alpha2 subunit)
- ATP5MF (ATP synthase membrane subunit f)
- CDK5RAP3 (CDK5 regulatory subunit associated protein 3)
- CLEC4M (C-type lectin domain family 4 member M)
- CPSF6 (cleavage and polyadenylation specific factor 6)
- DNAJB12 (DnaJ heat shock protein family (Hsp40) member B12)
- EEF1A1 (eukaryotic translation elongation factor 1 alpha 1)
- FAAH (fatty acid amide hydrolase)
- FAHD1 (FAH domain containing oxaloacetate decarboxylase 1)
- FAM234A (family with sequence similarity 234 member A)
- FECH (ferrochelatase)
- FLOT2 (flotillin 2)
- H2AC13 (H2A clustered histone 13)
- HSPA1B (heat shock protein family A (Hsp70) member 1B)
- HSPA8 (heat shock protein family A (Hsp70) member 8)
- HSPB1 (heat shock protein family B (small) member 1)
- IMPDH2 (inosine monophosphate dehydrogenase 2)
- INPP5D (inositol polyphosphate-5-phosphatase D)
- IRAG1 (inositol 1,4,5-triphosphate receptor associated 1)
- IRAK2 (interleukin 1 receptor associated kinase 2)
- KBTBD3 (kelch repeat and BTB domain containing 3)
- KRT10 (keratin 10)
- LAMTOR1 (late endosomal/lysosomal adaptor, MAPK and MTOR activator 1)
- LMNA (lamin A/C)
- LONP1 (lon peptidase 1, mitochondrial)
- MME (membrane metalloendopeptidase)
- MRPL44 (mitochondrial ribosomal protein L44)
- MRPS25 (mitochondrial ribosomal protein S25)
- MTAP (methylthioadenosine phosphorylase)
- MTDH (metadherin)
- MTHFD1 (methylenetetrahydrofolate dehydrogenase, cyclohydrolase and formyltetrahydrofolate synthetase 1)
- MYH9 (myosin heavy chain 9)
- NDUFA10 (NADH:ubiquinone oxidoreductase subunit A10)
- NDUFA9 (NADH:ubiquinone oxidoreductase subunit A9)
- NDUFB4 (NADH:ubiquinone oxidoreductase subunit B4)
- NHERF1 (NHERF family PDZ scaffold protein 1)
- NNT (nicotinamide nucleotide transhydrogenase)
- NOLC1 (nucleolar and coiled-body phosphoprotein 1)
- NUCKS1 (nuclear casein kinase and cyclin dependent kinase substrate 1)
- OPA1 (OPA1 mitochondrial dynamin like GTPase)
- PCNA (proliferating cell nuclear antigen)
- PDIA5 (protein disulfide isomerase family A member 5)
- POTEH (POTE ankyrin domain family member H)
- RAP2B (RAP2B, member of RAS oncogene family)
- RBM39 (RNA binding motif protein 39)
- RPL30 (ribosomal protein L30)
- RPS10 (ribosomal protein S10)
- RPS23 (ribosomal protein S23)
- RPS3 (ribosomal protein S3)
- RUVBL1 (RuvB like AAA ATPase 1)
- RUVBL2 (RuvB like AAA ATPase 2)
- SACK1F (scaffolding CK1 anchoring protein F)
- SDF4 (stromal cell derived factor 4)
- SLC16A1 (solute carrier family 16 member 1)
- SRSF11 (serine and arginine rich splicing factor 11)
- SSR4 (signal sequence receptor subunit 4)
- TM9SF1 (transmembrane 9 superfamily member 1)
- TMT1A (thiol methyltransferase 1A)
- TNPO1 (transportin 1)
- TUBB8 (tubulin beta 8 class VIII)
- UBAC2 (UBA domain containing 2)
- UTRN (utrophin)
- VDAC2 (voltage dependent anion channel 2)
- XRCC5 (X-ray repair cross complementing 5)
- ZMPSTE24 (zinc metallopeptidase STE24)

Gene set: FOLH1
folate hydrolase (prostate-specific membrane antigen) 1. This gene encodes a type II transmembrane glycoprotein belonging to the M28 peptidase family. The protein acts as a glutamate carboxypeptidase on different alternative substrates, including the nutrient folate and the neuropeptide N-acetyl-l-aspartyl-l-glutamate and is expressed in a number of tissues such as prostate, central and peripheral nervous system and kidney. A mutation in this gene may be associated with impaired intestinal absorption of dietary folates, resulting in low blood folate levels and consequent hyperhomocysteinemia. Expression of this protein in the brain may be involved in a number of pathological conditions associated with glutamate excitotoxicity. In the prostate the protein is up-regulated in cancerous cells and is used as an effective diagnostic and prognostic indicator of prostate cancer. This gene likely arose from a duplication event of a nearby chromosomal region. Alternative splicing gives rise to multiple transcript variants encoding several different isoforms. [provided by RefSeq, Jul 2010] (NCBI Entrez Gene Database, 2346)
Link: http://www.ncbi.nlm.nih.gov/gene/2346
